microRNA set: Acromegaly
Species: Homo sapiens
Database: miEAA, MNDR precursor

microRNAs (39):
hsa-mir-126 hsa-mir-136 hsa-mir-145 hsa-mir-15b hsa-mir-17 hsa-mir-183 hsa-mir-185 hsa-mir-192 hsa-mir-193a hsa-mir-200b hsa-mir-200c hsa-mir-222 hsa-mir-29b-1 hsa-mir-302c hsa-mir-30a hsa-mir-30b hsa-mir-31 hsa-mir-3152 hsa-mir-32 hsa-mir-340 hsa-mir-381 hsa-mir-490 hsa-mir-491 hsa-mir-503 hsa-mir-510
hsa-mir-519d hsa-mir-524 hsa-mir-525 hsa-mir-542 hsa-mir-552 hsa-mir-574 hsa-mir-625 hsa-mir-629 hsa-mir-654 hsa-mir-744 hsa-mir-769 hsa-mir-885 hsa-mir-96 hsa-mir-99b
